tRNA-specific ribonuclease activity
Homo sapiens, Harmonizome dataset GO Molecular Function Annotations 2025

Catalysis of the hydrolysis of phosphodiester bonds in tRNA molecules. (Gene Ontology, GO_0004549)

Link: http://amigo.geneontology.org/amigo/term/GO:0004549
Set type: molecular function
Association: gene-molecular function associations from curated gene annotations
Measurement: association by literature curation

Genes (16):
RPP21, RPP30, PYDC1, RPP25, ANG, ELAC2, TSEN2, ELAC1, NLRP2B, RPP14, POP7, POP5, TSEN34, RPP38, RPP40, PRORP
